NANOG (Nanog homeobox)
Homo sapiens, ChEA3, ReMap ChIP-seq library

Content: genes near the strongest ChIP-seq peaks of the factor, merged over experiments

Putative targets (1453):
MLLT10, ZIC2, SKIDA1, ZIC5, MEF2C-AS2, MIR9-2, SOX2, MIR9-2HG, MIR1915HG, MIR1915, ZIC1, LINC00261, CLYBL-AS2, ZIC4-AS1, LINC00554, ZIC4, FOXA2, SP8, OTX2, OTX2-AS1, MIR1469, RUNX1T1, TBX3, PANCR, ID1,
CDX2, FOXC1, ZNF532, CBX8, RNU6-384P, MIR3193, ZNF608, NR2F2-AS1, PITX2, ROR1, JARID2, FOXCUT, RN7SL461P, RNU6-1204P, BCL11A, BMI1, JARID2-AS1, LINC00543, GBX2, NR2F2, TFAP2A-AS1, GATA3, GATA3-AS1, TLE3, EBF3,
PANTR1, LINC01977, FOXB1, POU3F3, ZNF503, HOXD9, ZNF503-AS2, COMMD3-BMI1, HOXD10, GLI3, SOX1, MIDN, COMMD3, RGMB, HOXD11, HOXD8, CIRBP, HOXD12, TFAP2A, GABARAP, TNRC18, OTX1, PHF23, UNCX, SP9,
NKX1-2, TRIM71, ELP5, CTDNEP1, HM13-AS1, JADE1, RGMB-AS1, LINC00862, CLDN9, TLCD1, TNFRSF12A, NEK8, CLDN6, NR2F1-AS1, FOXD3, LINC00466, LINC01833, SIX3-AS1, EVX1, SIX3, BCOR, HOXD3, DVL2, FOXD3-AS1, NR2F1,
HOXD-AS2, ATP5F1D, SNORD4B, CIRBP-AS1, THOC6, LRMDA, SNORD42A, HCFC1R1, HOXD13, BARHL2, ISL1, LINC03042, SNORD4A, ELF2, CRIPTO, HOXB-AS1, HOXB2, ATP5F1EP2, HOXD4, LRRC2, HOXB-AS3, PTCH1, MIR10B, SNORD42B, MIR6068,
SPAG6, LHPP, CLDN7, RPL23A, FZD7, SALL4, FZD10, FZD10-AS1, IER2, STX10, RAB34, HOXA10-AS, MIR196B, HOXB1, EVX1-AS, IRX2, HOXA4, HOXA5, HOXA-AS3, IRX2-DT, HOXA3, HOXA7, HOXB-AS2, HOXA6, JUNB,
FOXO1, CBARP, HOXA9, CBX4, DAZL, TRAF4, EXT1, ZNF775, LINC01159, FAM174C, VGF, MIR5684, USP44, LINC01305, DUSP6, HOXA-AS2, SOCS3, EBF2, CBX2, HOXA10, HSF4, PNPLA2, MIR219A2, PPP1R14B, TFAP2D,
TCF7L2, CACHD1, CRACR2B, IGF2BP3, FEZF2, DNMT3B, SERINC5, MIR4683, TRADD, HAGLROS, FBXL8, PLCB3, FLAD1, TLE1, PAX7, LHX2, FZD8, HOXA11-AS, HOXA13, URAD, BICDL2, LENEP, NOL3, ZFP36L1, MAD2L2,
HOXA11, DRAXIN, HOXA2, FKBP2, CD151, SNORA52, PER1, PAK1, HOTTIP, HEY2, PIDD1, RPLP2, SATB2-AS1, FGF19, PIM1, MIR324, MIR4653, NR6A1, IRX4, PTPRG-AS1, RN7SL272P, CITED2, FEZF1, FOXH1, GPC6,
HS3ST5, SLC2A4, MEIS2, REPIN1, PRDX2, ZBTB7B, SKOR1, PPP1R16A, PTF1A, BEND3, GREP1, ARX, DLX6, FOXF2, PAX6, BBC3, EVX2, EMX2, GJA1, MIR6883, LRIG1, CYP1B1-AS1, B3GNT9, MIR6720, MKRN1,
LBX1-AS1, PAUPAR, COMMD7, LBX1, HES3, TENT5B, RN7SL311P, MCRIP2, EMX2OS, ZIC3, METTL26, RNU6-1, VAMP2, DLG4, HOXA1, FOXD1, MIR4258, RNU7-88P, DACT1, NACC1, KIFC2, PBX3, PROCA1, POU2F1, ZFTRAF1,
HOTAIRM1, FOXD1-AS1, AFF1, LINC01385, MIR2277, VEGFB, HOXB5, VCAN, TRMT1, CKS1B, VENTX, ZEB2-AS1, PAPPA-AS2, SHC1, WDR90, HOXB6, HOXB3, LNCNEF, MNX1, MNX1-AS1, STX16-NPEPL1, MIR10A, HOXB4, STX16, MIAT,
UGP2, HOXB8, HAS3, IGF2BP2, NAT16, HOXD1, LINC01210, BNC2-AS1, CYP1B1, VAX1, MIR7704, GSC, F2RL1, HAGLR, AP1S1, MNX1-AS2, CCDC9, EN2, TTC6, OLIG3, POLR2L, DLX2, PMAIP1, DLX2-DT, FOXA1,
GPR137, CLYBL-AS1, RN7SL236P, TSPAN4, DLEU2, ENO1, ENO1-AS1, KLF5, ACADVL, SIM2, RRAS2, GAPLINC, BCL11B, PAX2, ICMT-DT, TRAF3IP2-AS1, MIR629, WFIKKN1, REV3L, RNASEH2A, ICMT, LIN37, RNU6-304P, SALL1, MIR3190,
LIN28B, CCDC140, ADAMTS9-AS2, RNU6-1107P, PBX1, FEZF1-AS1, OTP, DLX6-AS1, SMAD7, PAX3, HOXB9, PKMYT1, LHX5, LHX5-AS1, LIN28A, NKX2-3, MSH6, FOXO3, ZFP36L2, ADAMTS9, U2AF1L4, PLEKHG3, PSENEN, ZEB2, UTF1,
DNAJC4, MMP25, USP3, FZD5, LINC01475, HAND2-AS1, MIR6870, LINC01126, CUX1, ZNF281, IGFLR1, RNU6-608P, GPT, URM1, MIR302B, FBXO6, HOXB-AS4, NKX2-2, MIR302C, TRNP1, BAHCC1, RNU6-491P, LINC01780, OLFML2A, MIR302A,
ZNF423, SFTA3, FGFR2, LDB2, MIR548AQ, LRRC2-AS1, MIR302D, DDA1, MIR367, YBX2, FOS, RNU1-75P, BICRA, NKX2-2-AS1, ABHD8, SOCS2-AS1, LINC01391, MIR183, SPEN, GPC4, HSPB6, PROSER3, C19orf25, RN7SKP122, IRS1,
MIR96, FSBP, NOXO1, GFER, SPRED2, RN7SKP247, SLC25A22, SNORD118, MIR4740, FOXL2, MIR3663, FOXL2NB, RN7SL76P, UFSP1, CIC, MATCAP1, SOX14, LHX4, SYNGR3, PCAT1, NKX2-1-AS1, THTPA, ZMYND8, ERF, ACHE,
TOX, ZFHX2, MIR196A1, HES1, HAND2, ETV5, MEX3A, PANO1, EPHA4, CCN1, THRB, SOX12, RGMA, LTO1, LMNA, SLC33A2, MIR9-3, CERCAM, SALL2, PDZD4, RNU6-570P, JAG1, PREX2, HOXB7, HM13,
MARK4, GEMIN7, ZNF536, SALRNA1, RHOF, ONECUT2, THRB-AS1, TENM4, NEUROG2, LYL1, NKX2-1, ABALON, HS3ST3B1, PIK3CB, SOCS2, RNU6-1299P, LEF1, GPR19, FOXF1, LINC01089, LRATD2, EXOC7, MIR3663HG, RN7SL215P, SEZ6,
SMARCA2, SETD1B, SIX1, FENDRR, LEF1-AS1, ID3, ZCCHC3, RNF157-AS1, PIK3R1, MIR4530, PAX5, GATA4, ZNF296, LINC02219, SOX9, TRPT1, PLEKHG2, CHPF, TMEM198, FOSB, TTC9, CHD9, NUDT22, DDAH1, MGAT5,
RHOT2, FOXJ1, PCDH8, PFN1, HSP90AB1, MIR6088, SLC38A2, SATB2, MECOM, ZFP36, HMX2, ENO3, MIR3132, TMEM107, CCND1, MIR135B, JAKMIP2-AS1, RNU6-1127P, ISYNA1, MIR5689HG, APC2, GTF2I, IRX5, PCDH18, FOXN3,
YWHAZ, CXCL12, SPAG7, LINC01386, AUTS2, PITX1-AS1, FGF2, BCL2L1, MIR3679, OSR2, PGS1, GATA2-AS1, SOX13, MAGI1-IT1, PITX1, DHDDS, LEKR1, MIR202, BAD, PSD, DNAJC22, LGALS12, LINC02240, EPHA5-AS1, SSBP4,
RMDN2-AS1, MIR202HG, STK3, DBN1, FYN, DLX1, LINC00518, IER5L, SNORA3B, FBXL15, FZD2, POU3F2, RNF130, EFNA2, EPHA5, FGFR1, ITGB7, MIR9-3HG, MIR182, TPGS1, SNORA3A, CRNDE, MIR4785, ARHGAP45, PLAAT5,
SPRED3, AMPD3, FIBP, MIR4447, EFNB2, OSTM1, GGN, CEND1, CCDC85B, SPMIP3, HNRNPF, MCL1, TONSL, NR2E1, MIR6864, MRPL34, LAPTM4B, SSPN, INHA, HMGA2, ARHGAP10, MEIS1-AS3, MEIS1, RPL27A, CPT1A,
TMUB1, HMX3, MIR6865, LEMD1, COXFA4L2, CRYGN, IRX1, MFHAS1, SULF1, MNT, FASTK, RNU4-35P, TMEM88, EMD, AGRN, ANTKMT, MIR4647, SLC29A1, AGAP3, GPR153, SLC44A1, ETS1, ST6GAL2, MILIP, STRA6,
MAFG, DSTN, TEAD1, BHLHE41, GSK3A, CRYBA2, PAQR4, RCC2, MCF2L2, BMP4, BFSP1, C20orf96, RN7SL685P, BCL6, FGD6, SMAD2, SLC25A11, ADAMTSL4-AS1, CDK5, PRDM14, MIR205HG, RNU6-682P, RNF167, DLX5, DIDO1,
DHRS3, FLNA, ARID3A, SHMT2, NEUROD2, GID8, VEZT, GATA2, HES7, SLC4A2, TBL3, MEIS1-AS2, ACTB, DLGAP1-AS1, ALKAL2, ABHD11, RN7SKP107, TGFBR3L, SLC35B2, EOMES, CTSW, MIR636, EPIST, USP28, SRSF2,
PRTG, CCBE1, BICD1, ADM, FAM174B, RAB25, SEPHS1, MFSD11, DUT, FAM124A, SENCR, FOXC2, NODAL, RECQL4, IER5, GEMIN7-AS1, C1QL4, FBXO2, SERTAD1, SNAPC2, LINC01124, FOXC2-AS1, LRRC14, KIZ-AS1, SP5,
ERCC1, FAT1, DLL4, TET1, OBSL1, REPS1, H3C6, METRN, IRF2BPL, RN7SL549P, LHX6, VIM, LINC01220, CHD2, ZNF436-AS1, SFRP1, KISS1R, MIR6728, XIST, LTBP4, ZNF436, EIF5A, GULP1, RPS15, EFEMP2,
PPM1N, GIT1, PRRC2B, MIR3175, PPP1R37, SNORD3J, NES, CELF4, MIR6782, MIR205, YAP1, L1TD1, RPL10, EIF1, ERBB2, CYB5D1, SOX11, KDM6B, TMEM200B, RN7SL600P, GRIN3B, ISG15, PYGO2, RTN2, FBXL16,
CHAC1, CD200, NEUROG1, ACTG1, ANP32A, MYCNOS, KCNK4, TCF7L1, BUB3, VIM-AS1, DUSP4, SPESP1, MYCN, ID2, HES4, HAGHL, MTHFSD, CCDC78, SRRT, PKNOX2-AS1, PKNOX2, MYMX, RHBDL1, ETV1, FOXG1,
FOXG1-AS1, MIR375, SMYD2, RN7SL104P, FBXO44, RNA5SP114, ID2-AS1, H1-3, RNU6-416P, RN7SKP119, LINC02172, ANKRD13B, BAMBI, PPP1R1B, REEP6, PCSK4, EXOC3L1, HOXC9, LINC01248, DPPA4, HOXC-AS2, FRAT2, USP7, UBTF, RYR2,
HOXC-AS1, TBX2-AS1, H4C6, EMX1, LINC02875, MIR561, MIR4466, SIRT7, RN7SL473P, CPEB2, RNU6-566P, CNN2, TRIM28, TTC31, HOXC8, CCDC142, RNF151, GMIP, PCBP1, FEV, RNA5SP165, RN7SL525P, EPHB3, H4C2, CPEB2-DT,
HOXC4, ASIC3, WWC2-AS2, WWC2, GATD1, SHTN1, CFL1, LINC02453, MMP25-AS1, LINC02214, PYCR1, PAH, DLGAP1-AS2, CGNL1, LINC00886, RN7SL208P, ASCL1, CRABP2, KLF16, SCYL1, MIR3907, TSLIG3C, MIR196A2, CHD7, ELAVL2,
TOX3, NR5A2, RN7SL466P, FOSL1, LINC02084, MAP2K7, NKX3-2, SPRY1, METTL23, STUB1, JMJD6, LINC01926, JMJD8, RN7SKP69, ZNF784, HIRA, LINC02387, PIM2, CNN3, ATF4, AP1G2, PRR7-AS1, LIN28B-AS1, CP, TCEA2,
TFAP4, H4C1, LINC02288, LINC02408, H2AX, RNU6-2, SOX18, H4C7, SERTAD3, CTXN1, SNORA78, SNORA70, HOXC6, TMEM259, TMPO, LEFTY1, C22orf39, OAT, MYADML2, SNHG9, H4C4, LRRC8E, R3HDM4, H2AC8, RPS2,
LINC01629, MADCAM1, MIR6847, FAM240A, GPAA1, BICDL3P, EXOSC4, PPP1R13L, H2BC8, MIR6807, H3C1, POLR1G, SETD5, CLMP, H2AC7, H3C4, NUDT8, THUMPD3-AS1, NPB, CUEDC2, H2BC7, C6orf141, EPCAM, PRDM6, ATXN7L3,
RNA5SP463, WDR41, WDR24, TLX2, H3C2, ARID1B, GSX1, LPAR2, TMPO-AS1, TAF6L, UBR5, GATA6, ZGRF1, CACNA2D1, ZNF580, RNU7-143P, LARP7, PRR7, LINC01097, MTA2, ZNF598, PCGF1, CCDC169-SOHLH2, ZNF581, CCDC169,
ALOXE3, LINC01363, RN7SL718P, NPW, MIR5580, PGAP3, KMT2B, PCBP1-AS1, RREB1, LEMD2, GATA6-AS1, H3C11, MIATNB, PHF21B, GACAT2, PSMA7, RPRM, TMEM63A, H3C7, DUSP12, NOTUM, SCD5, ANO8, MIR6875, SS18L1,
H4C5, WDR18, ALYREF, FSCN1, ZBTB45, LBX2-AS1, MTCL1, GRHL2, ZNF865, MAF1, RNU7-1, GTPBP3, GP1BA, EML3, TCF4-AS2, LBX2, HELT, H1-5, CHMP2A, ROM1, BLACAT1, MIR7-2, RNU6-698P, FBXW11, TONSL-AS1,
SHKBP1, TBX2, SAMD1, H2AC4, LINC01816, FGFR3, C12orf57, GALR3, RNASE6, TFAP2B, FRAT1, ARID2, H2BC9, FAM53B, ANGPT1, RNU1-101P, C19orf67, TRIP6, LCOR, SOX21, SIM1, HMGA1, CORO6, H4C13, ZNF628,
RARRES2, ETV6, CYP2S1, TGIF2-RAB5IF, PCYT2, ANAPC11, SNORA64, LAMTOR2, E2F4, NDUFV1, REX1BD, TFAP2C, TGIF2, DLGAP4-AS1, EN1, LMX1B, SOX21-AS1, H1-1, PTOV1-AS2, CYC1, ADGRL2, DAZAP1, NDUFV1-DT, PSMD8, PHGDH,
GAMT, PTPN6, PNMT, ARRDC3-AS1, ZFAND6, DPF1, BTG2, GCAT, TRIM66, MUS81, DUSP5, ZNF213, CCDC106, PRR36, BTG2-DT, SLC24A2, SCRT1, CHRM4, LTBP3, CCM2L, LINC01096, CSAD, RNU6-419P, RIPK1, JUND,
PHLDA1, FIZ1, SNORA10, RPS19BP1, PNRC1, OAZ2, NFKBIE, HOXC-AS3, CARS2, LINC01775, FTCDNL1, PTPRG, HAPSTR1, MALAT1, H2AC16, ABCA7, ZNF740, USHBP1, MIR1199, CATSPERZ, ING1, MIR30A, WDPCP, MIR3188, GLI2,
RNU6-487P, RNU6ATAC8P, POLR2G, C2CD2L, MIR1204, JADE2, LINC00963, HOXC10, ROR2, WDR97, FOXL1, PTOV1-AS1, ARHGAP31-AS1, MIR4749, GPS2, RN7SL265P, TSEN15, RNA5SP481, CYP26C1, OLIG1, ZDBF2, TALDO1, SHARPIN, MIR4775, PTOV1,
CRB3, UBQLN4, SLC52A2, PDLIM2, CATSPERQ, LINC01551, CCDC33, UBE2D2, PROX1, ZNF524, MRPL53, PROX1-AS1, KREMEN2, SEMA6D, TCAP, RN7SL219P, FUS, TBX20, RN7SL39P, SKIL, BANCR, HNRNPA3, ONECUT3, MIR4444-1, MIR5093,
TSLIG3A, SIN3A, ELOVL6, CHST7, GADD45B, MIR1179, MISP3, SMAD3, MIR5689, VASP, SLC25A23, UBE2M, TMEM179B, FBRS, COMTD1, OAZ1, MIR6741, CYP26A1, JSRP1, UNC5B, NXPH4, ANKLE1, REST, LINC01356, CRYBA4,
MZF1-AS1, MDK, NR4A2, HMBS, ZYX, RPL39L, KCTD15, PTMA, ARRDC3, HOXB13, MIR6893, TERF1, NHSL3, PSMG2, NDUFS7, HMGN4, LINC00682, ZNRD2-DT, ZNRD2, SPIRE1, B3GAT3, RN7SL123P, PIF1, PPP1R3B, ZSCAN10,
ISOC2, SHROOM1, ZFTA, LINC01840, TBC1D17, FBXL6, LINC01625, ZNF213-AS1, REXO1, METTL21A, PYCR2, ZNF205, RNU6-702P, TSKU, MIR548H2, MIR3169, CHASERR, NCKAP1, MIR6835, ZBTB24, LINC00391, TKT, ZNF518B, H1-0, MIR6892,
PLXNC1, PPM1B, TRIM8, CDK6, LRRC24, PDGFA, TMEM59L, FOXB2, BRINP1, PCOLCE-AS1, FAM89B, RN7SKP260, KLF6, CDC37, CEBPZOS, SULT6B1, MIR559, LINC01798, CXorf65, CRLF1, SLC25A4, FOXN3-AS1, NUAK1, LINC02527, PNKP,
CHCT1, LYRM9, AKT1S1, ARHGAP33, KIF26A, AK4, NDUFB10, MGAT4B, FSCN2, MIR6748, PVT1, MIR146B, RNF19B, ESRRA, DLG3-AS1, HLCS, EZR, SQSTM1, CDKN1B, RN7SL728P, SYN3, CAVIN3, FBXL14, MIR2113, INSM1,
MACROH2A1, MIR545, RBM47, AMOTL2, LINC01586, STARD3, SSBP2, COLGALT2, HEXB, MIR374A, PPP1R16B, PCOLCE, RNU4-47P, MSL1, F11, IL32, RBM17, EZR-AS1, RN7SL282P, MIR1244-1, SPRY2, GAST, DDIT4, RNU6-84P, RAC3,
LARGE1, GSAP, UTRN, SH3YL1, AEN, MIR607, MIR512-1, TENM2, ARHGAP42, SLC35A2, SPRY4-AS1, SPRY4, RAX, RNA5SP44, GAD2, AKIRIN1, ACTN4, LSM14B, TRDMT1, RARG, PRR19, SBF2, IL2RG, LINC01173, DCXR,
CRMP1, SMPDL3A, DDIT4-AS1, PATZ1, RNU2-61P, ENC1, LMNB2, ATG9B, FLI1, LINC01521, DBP, RAD23A, PXDC1, ABCB8, FRAS1, SLC16A3, MKX-AS1, POLR2E, LINC01569, NAT14, LINC00404, SHH, ZBTB3, ZNF367, GPRC5B,
RN7SL336P, NUTF2, MIR5692B, NQO2, LINC01011, CRYBB1, SOWAHA, SLITRK5, SCGB3A2, WRAP53, LMNB1, LINC02086, ISL2, MIR3185, PCDH1, ADD2, SH2D3C, MLEC, LMNB1-DT, RN7SL356P, PRDM12, IL17RD, XXYLT1, CACNG8, ENTREP1,
N4BP3, LINC00941, TSHZ3, XKR4, PRDM13, MDS2, TLX3, SFXN3, ADO, PDZD7, AXIN2, MIR661, C7orf33, TMEM223, MOGS, CENPT, MN1, TP53, STAC3, TMEM250, UNC5B-AS1, SOX1-OT, TRIL, TMEM151B, ASIC4,
RN7SL811P, PDE4A, THAP11, CTBP2, OSTM1-AS1, C8orf82, MIR6813, MKX, MIR4500HG, RNU6-527P, MIR6787, SET, PRAC2, LINC01956, TRABD2B, MT-TS1, MT-TY, MT-TC, MT-TN, MT-TA, MT-TW, MT-CO1, MT-TD, MT-CO2, MT-TK,
MT-ATP8, MT-ATP6, MT-CO3
